Organism: Homo sapiens
Source: Enrichr library Rare Diseases GeneRIF ARCHS4 Predictions
Set type: genes associated with a disease
Resource: https://www.ncbi.nlm.nih.gov/gene/about-generif

Genes (200):
ABAT ABCA2 ABR ADAM11 ADGRB2 ADGRL1 ADORA1 AGAP1 AGAP3 AGT AK5 ALDH4A1 ANKRD24 APLP1 ARHGEF25 ARHGEF4 ASPNAT ATN1 ATP1A2 ATP1A3 ATP1B2 ATP2B2 B3GAT1 B4GALNT4 BRSK1
BRSK2 BSN C2orf72 CA11 CABP1 CACNG7 CADM3 CADM4 CALM3 CAMK2A CASKIN1 CDC42BPB CELSR2 CEND1 CERS1 CHD5 CHN1 CHRM1 CLIP2 CLIP3 CLSTN3 CNTNAP1 CORO2B CPLX1 CPLX2
CPNE6 CTNND2 DDN DIRAS1 DIRAS2 DLG4 DLGAP1 DLGAP3 DNM1 DOCK3 ENC1 EPB41L1 FAIM2 FAM131B FAM163B FAM168A FAM241A FBXL16 FBXO2 FBXO41 FMNL2 GABBR1 GABRD GALNT17 GDI1
GNAO1 GPRC5B HCN2 HPCA HPCAL4 IGSF8 INTU JPH3 KAZN KCNA2 KCNH3 KCNJ10 KCNJ4 KCNJ9 KCNQ2 KCNS1 KCNT1 KIAA1328 KIF1A KIF1B KIF3C KIF5A KLC2 KNDC1 LGI3
LIMK1 LMTK3 LRRC4B LYNX1 MAP1A MAP3K10 MAPK8IP1 MAPK8IP2 MEGF8 MGAT5B MPPED1 MTCL2 MTSS2 MYORG NCDN NCS1 NDRG2 NGEF NLGN2 NPTXR NRGN NRXN2 NYAP1 OLFM1 PACSIN1
PALM PAQR6 PCDHGC5 PDZD4 PHF24 PHLPP1 PHYHIP PIANP PITPNM3 PKD1 PLEKHB1 PNMA8B PPFIA3 PPP2R2C PRKAR1B PRRC2B PRRT2 PSD RAB3A RAB6B RAPGEF4 RGMA RIMS3 RP5-1187M17.10 RPAP2
RPH3A RUNDC3A SCAMP5 SCD5 SCN2B SCRN1 SFXN5 SHC3 SLC12A5 SLC17A7 SLC1A2 SLC1A3 SLC22A17 SLC25A18 SLC25A22 SLC25A23 SLC38A3 SLC6A1 SLC6A17 SLC6A7 SLC8A2 SMIM10L2B SNAP25 SNCB SNPH
SPTAN1 SPTBN4 SRCIN1 STMN3 STX1A STX1B STXBP1 SULT4A1 SV2B SYN1 SYN2 SYNGAP1 SYNGR1 SYP SYT11 TAFA5 TMEM151B TMEM59L TNPO2 TPPP TUBB4A TYRO3 UNC13A UNC5A VSNL1

Gene set: Anton's syndrome
